# agammaglobulinemia 8B

Organism: Caenorhabditis elegans
Source: Alliance of Genome Resources disease annotations
Evidence codes: IEA electronic annotation

An agammaglobulinemia that is characterized by onset of recurrent infections in early childhood and that has material basis in homozygous loss-of-function mutation in the TCF3 gene on chromosome 19p13.

Associated genes (1):
- hlh-2 (Helix-loop-helix protein hlh-2): implicated via orthology, IEA based on TCF3 (Hsa)

Identifier: DOID:0081143
Synonyms: agammaglobulinemia 8B, autosomal recessive; agammaglobulinemia, autosomal recessive, due to TCF3 defect; AGM8B
Parent terms: is a autosomal recessive disease; is a Agammaglobulinemia 8
